Transcription factor: FERD3L (Fer3 like bHLH transcription factor)
Species: Homo sapiens
Database: ChEA3, Enrichr query co-occurrence library
Content: the 300 genes that most often appear with the factor in gene lists submitted for enrichment analysis

Co-occurring genes (293):
SLC6A2, OSER1, CACNA1A, GATA3, MOCOS, BARHL2, FOXA2, TWIST1, LPAR1, POU4F3, CADPS2, RGS18, EN1, NEUROD1, FEZF2, ADCYAP1, FOXA1, ACTA1, PAX9, TINAGL1, FOXG1, PITX2, AURKB, OTP, LMX1A,
TBX15, LHFPL3, SIX6, PLPPR3, GBX2, IRX1, DLEC1, CDH19, DMRTA2, EVX1, GHSR, NR2E1, ADH7, EN2, SP8, GSX1, ONECUT1, SIM1, SATB2, TRPM2, POU4F1, GDNF, MSC, LGALSL, LRFN5,
OTX2, GALR1, PHOX2B, NXPH1, NEUROG3, NR2F2, ZIC1, CARTPT, FOXB1, SOX14, OLIG3, HTR1A, CHD6, LHX8, DMRT1, PTF1A, CXCL10, TBX4, BHLHE23, CPAMD8, POU4F2, SALL3, TFAP2B, DPP6, LHX1,
GSC, PAX1, PAX5, INSM1, PAX7, SHH, ZIC4, LHX5, MAFB, TBX20, EOMES, CXCR4, SLIT2, MYOD1, GPR6, ISL1, WT1, PAX6, UNCX, TAC1, EGR2, TLX3, NR5A2, ATOH1, ESR1,
IRX4, NRN1, MSX2, SOX17, DLX5, GRIK5, LMX1B, LHX2, HOXD12, CBLN4, PXDN, TBX5, NPTX2, DLX6, SALL1, MYF6, C1QTNF1, TBXT, NPY, SLC18A3, SHOX2, NEUROG2, EBF1, PCDH8, POU3F3,
NRG1, VGLL2, MEOX2, PAX3, TBX3, TLX1, LOXL2, FOXD3, EYA2, SOX1, ALX1, OTX1, RYR2, PCDH17, HOXC4, SIX3, CACNA1E, CPA4, LGALS12, INSM2, SSTR1, ADRA1D, SMOC2, TBR1, PENK,
FEZF1, OSR2, HOXC13, SORCS3, ESRRG, DLX1, CLDN11, MNX1, NTF3, LRRTM1, CBLN1, CD200R1, BARX1, HOXD11, FZD10, CDH8, VWC2, DLK1, ROBO2, SIM2, SNTG1, FMN2, GAD2, POU3F2, FOXC2,
NRG3, OLIG2, LRP1B, EMX2, NCOA3, HOXD10, TMEM132C, BARHL1, LHX3, EGR4, SLC17A6, ASCL1, PRLHR, NR4A2, BARX2, SV2C, SLITRK1, ONECUT2, DHX15, NPAS4, BDNF, NELL1, SOX11, RBFOX1, GFI1,
LIN28A, HAND2, TBX2, SOX9, CRHBP, FOXD1, TFAP2D, PRDM14, MRTFA, IRF4, CYP1B1, DMRT2, NR5A1, SPATA18, S100G, EGR3, PTGER4, SLC6A3, TWIST2, PRRX1, BHLHE22, DKK2, ELAVL2, FOXL1, CELF4,
CYP26A1, HHIP, CYP21A2, LHX9, PRDM13, DBX1, CRABP1, NMBR, TCF21, HCN1, GFRA1, EYA1, HHAT, CRH, RUNX1T1, ANK1, PDZRN4, VAX1, CNIH3, GSX2, TACSTD2, BHLHE40, ASIC2, CDH11, IRX3,
PCDH10, AJAP1, TMEM132D, CSMD1, CCK, EYA4, VSTM2A, TBX21, KCNMA1, MEIS2, GJD2, GDF6, TBX18, PRDM1, KCNC2, LIN28B, SHISA6, ADARB2, NPRL3, PRPH, GRIN2A, PRKRA, MYO3A, PCDH7, TCERG1L,
MMP25, SIX1, SST, SIX2, DOK5, SLITRK3, RELN, FZD1, CYP26B1, TAFA4, GABRA5, ZBTB16, ID4, TNFSF11, LYPD1, PAX8, HOXD4, PSMA7
